Organism: Drosophila melanogaster
Source: Gene Ontology annotations
Aspect: molecular function
Evidence codes: IBA biological aspect of ancestor; ISS sequence or structural similarity

Genes annotated directly (3):
- CG11257 (uncharacterized protein): enables, ISS; IBA
- CG5946 (uncharacterized protein): enables, ISS; IBA
- CG7914 (uncharacterized protein): enables, ISS

GO term: cytochrome-b5 reductase activity, acting on NAD(P)H
Catalysis of the reaction: 2 Fe(III)-[cytochrome b5] + NAD(P)H = 2 Fe(II)-[cytochrome b5] + NAD(P)+ + H+.
Identifier: GO:0004128
Parent terms: is a oxidoreductase activity, acting on NAD(P)H, heme protein as acceptor
Child terms with annotated genes: cytochrome-b5 reductase activity, acting on NADH (1)
